# Intraretinal exudate

Organism: Homo sapiens
Source: Human Phenotype Ontology gene annotations

Retinal exudate within the retinal tissue itself.

Genes with this phenotype in their diseases (1):
- NDP (norrin cystine knot growth factor NDP): exudative vitreoretinopathy 2, X-linked (OMIM:305390)

Identifier: HP:0007989
Parent terms: is a Retinal exudate
